Organism: Homo sapiens
Source: DSigDB
Evidence: PubChem bioassay activity

Targets (1):
- ESR1 (estrogen receptor 1): Potency 0.3548 uM

Compound: 1-BROMOPROPANE
